# NLRP11

Organism: Homo sapiens
Source: miEAA, miRTarBase mature

microRNAs (8):
- hsa-miR-1193
- hsa-miR-3671
- hsa-miR-370-5p
- hsa-miR-377-3p
- hsa-miR-3974
- hsa-miR-4496
- hsa-miR-4761-5p
- hsa-miR-8485
